microRNA set: GO0070097 delta catenin binding
Species: Homo sapiens
Database: miEAA, miRWalk GO mature

microRNAs (13):
- hsa-miR-10a-5p
- hsa-miR-10b-5p
- hsa-miR-124-3p
- hsa-miR-128-3p
- hsa-miR-155-5p
- hsa-miR-16-5p
- hsa-miR-193b-3p
- hsa-miR-26b-5p
- hsa-miR-31-5p
- hsa-miR-328-3p
- hsa-miR-331-3p
- hsa-miR-335-5p
- hsa-miR-3928-3p
